Organism: Mus musculus
Source: Alliance of Genome Resources disease annotations
Evidence codes: IEA electronic annotation

Associated genes (1):
- Nup93 (nucleoporin 93): implicated via orthology, IEA based on NUP93 (Hsa), Nup93-1 (Dme), Nup93-2 (Dme)

Disease: nephrotic syndrome type 12
A familial nephrotic syndrome characterized by early childhood onset of steroid-resistant progressive renal failure with focal segmental glomerulosclerosis that has material basis in homozygous or compound heterozygous mutation in the NUP93 gene on chromosome 16q13.
Identifier: DOID:0080387
Synonyms: NPHS12; NUP93-RELATED CONDITION; NUP93-RELATED DISORDERS
Parent terms: is a autosomal recessive disease; is a familial nephrotic syndrome
